Curated Gene Ontology annotations of one organism
Evidence codes: IMP mutant phenotype

adhesion of symbiont to host (biological process, GO:0044406)
- splA (SLH domain-containing protein): involved in, IMP PMID:22615573

Organism: Paenibacillus larvae
